Gene list: WDR3
Species: Homo sapiens
Database: Harmonizome dataset NURSA Protein-Protein Interactions
Description: WD repeat domain 3. This gene encodes a nuclear protein containing 10 WD repeats. WD repeats are approximately 30- to 40-amino acid domains containing several conserved residues, which usually include a trp-asp at the C-terminal end. Proteins belonging to the WD repeat family are involved in a variety of cellular processes, including cell cycle progression, signal transduction, apoptosis, and gene regulation. [provided by RefSeq, Jul 2008] (NCBI Entrez Gene Database, 10885)
Link: http://www.ncbi.nlm.nih.gov/gene/10885
Set type: interacting protein
Association: protein-protein associations by co-occurrence of proteins in complexes recovered using IP-MS
Measurement: protein complex by immuno-precipitation followed by mass spectrometry

Genes (1):
UTP18
